Curated gene-disease associations, Comparative Toxicogenomics Database
Organism: Homo sapiens
Each line gives the genes, then the name.

CFH (OMIM 609814) -> Complement Factor H Deficiency
CFI (OMIM 610984) -> Complement Factor I Deficiency
C5 (OMIM 609536) -> Complement component 5 deficiency
GUCA1A (OMIM 602093) -> Cone Dystrophy 3
PDE6C (OMIM 613093) -> Cone Dystrophy 4
SEMA4A (OMIM 610283) -> Cone-Rod Dystrophy 10
RAX2 (OMIM 610381) -> Cone-Rod Dystrophy 11
PROM1 (OMIM 612657) -> Cone-Rod Dystrophy 12
RPGRIP1 (OMIM 608194) -> Cone-Rod Dystrophy 13
ABCA4 (OMIM 604116) -> Cone-Rod Dystrophy 3
PITPNM3 (OMIM 600977) -> Cone-Rod Dystrophy 5
CACNA1F (OMIM 300476) -> Cone-Rod Dystrophy, X-Linked, 3
DNAJC21 (OMIM 617052); ERCC6L2 (OMIM 615715); SRP72 (OMIM 614675) -> Congenital Bone Marrow Failure Syndromes
CTDP1 (PMID 16194727) -> Congenital Cataracts, Facial Dysmorphism, And Neuropathy
MOGS (OMIM 606056) -> Congenital Disorder Of Glycosylation, Type IIB
SLC35A1 (OMIM 603585) -> Congenital Disorder Of Glycosylation, Type IIF
COG8 (OMIM 611182) -> Congenital Disorder Of Glycosylation, Type IIH
DOLK (OMIM 610768) -> Congenital Disorder Of Glycosylation, Type Im
RFT1 (OMIM 612015) -> Congenital Disorder Of Glycosylation, Type In
DPM3 (OMIM 612937) -> Congenital Disorder of Glycosylation, Type Io
NSDHL (PMID 25526675) -> Congenital Hemidysplasia with Ichthyosiform Erythroderma and Limb Defects
ABCC8 (PMID 10334322, 15579781); GCK (PMID 15277402); KCNJ11 (PMID 15579781) -> Congenital Hyperinsulinism
PIK3CA (OMIM 612918) -> Congenital Lipomatous Overgrowth, Vascular Malformations, and Epidermal Nevi
PRKRA (PMID 25554729) -> Congenital Microtia
CYP11B1 (OMIM 202010) -> Congenital adrenal hyperplasia due to 11-Beta-hydroxylase deficiency
CYP21A2 (OMIM 201910) -> Congenital adrenal hyperplasia due to 21 hydroxylase deficiency
MPL (OMIM 604498) -> Congenital amegakaryocytic thrombocytopenia
TF (PMID 11110675, 12111369) -> Congenital atransferrinemia
ADGRG2 (OMIM 300985); CFTR (PMID 10875853, 11119745) -> Congenital bilateral aplasia of vas deferens
SLC26A3 (OMIM 214700) -> Congenital chloride diarrhea
FBN2 (OMIM 121050) -> Congenital contractural arachnodactyly
PMM2 (PMID 21539312) -> Congenital disorder of glycosylation type 1A
MPI (OMIM 602579) -> Congenital disorder of glycosylation type 1B
ALG6 (OMIM 603147) -> Congenital disorder of glycosylation type 1C
ALG3 (OMIM 601110) -> Congenital disorder of glycosylation type 1D
DPM1 (OMIM 608799) -> Congenital disorder of glycosylation type 1E
MPDU1 (OMIM 609180) -> Congenital disorder of glycosylation type 1F
ALG12 (OMIM 607143) -> Congenital disorder of glycosylation type 1G
ALG8 (OMIM 608104) -> Congenital disorder of glycosylation type 1H
DPAGT1 (OMIM 608093) -> Congenital disorder of glycosylation type 1J
